Set: ENPP2
Species: Homo sapiens
Database: Harmonizome dataset Pathway Commons Protein-Protein Interactions
Description: ectonucleotide pyrophosphatase/phosphodiesterase 2. The protein encoded by this gene functions as both a phosphodiesterase, which cleaves phosphodiester bonds at the 5' end of oligonucleotides, and a phospholipase, which catalyzes production of lysophosphatidic acid (LPA) in extracellular fluids. LPA evokes growth factor-like responses including stimulation of cell proliferation and chemotaxis. This gene product stimulates the motility of tumor cells and has angiogenic properties, and its expression is upregulated in several kinds of carcinomas. The gene product is secreted and further processed to make the biologically active form. Several alternatively spliced transcript variants encoding different isoforms have been identified. [provided by RefSeq, Aug 2008] (NCBI Entrez Gene Database, 5168)
Link: http://www.ncbi.nlm.nih.gov/gene/5168
Set type: interacting protein
Association: protein-protein associations from low-throughput or high-throughput protein-protein interaction data
Measurement: association by data aggregation

Genes (1):
- UBD (ubiquitin like modifier D)
